# regulation of progesterone biosynthetic process (GO:2000182)

Organism: Homo sapiens
Source: miEAA, GO Annotations indirect mature

microRNAs (8):
hsa-miR-124-3p, hsa-miR-181a-5p, hsa-miR-183-5p, hsa-miR-191-5p, hsa-miR-192-5p, hsa-miR-215-5p, hsa-miR-377-3p, hsa-miR-487a-3p
